Organism: Drosophila melanogaster
Source: FlyBase phenotype annotations (phenotypic class, or the anatomical structure affected)

Genes whose perturbation gives this phenotype (1):
- hh (hedgehog): hh<21> PMID:11231061

Phenotype: embryonic rectum
Posterior domain of the embryonic hindgut, posterior to the large intestine.
Identifier: FBbt:00005633
Parent terms: is a rectum; part of embryonic hindgut
